Organism: Homo sapiens
Source: Rat Genome Database disease ontology annotations
Evidence codes: EXP inferred from experiment; IEP expression pattern; ISO sequence orthology

Genes annotated directly (12):
- AK4 (adenylate kinase 4): ISO PMID:21152904
- BMP7 (bone morphogenetic protein 7): ISO PMID:16284088
- CCT7 (chaperonin containing TCP1 subunit 7): EXP from CTD PMID:31825490
- CIITA (class II major histocompatibility complex transactivator): ISO PMID:9422398
- FABP1 (fatty acid binding protein 1): EXP from CTD PMID:18368030
- GSR (glutathione-disulfide reductase): ISO PMID:12885594; ISO PMID:17078987
- HAVCR1 (hepatitis A virus cellular receptor 1): IEP PMID:12081583
- NOG (noggin): ISO PMID:16284088
- POMC (proopiomelanocortin): EXP from CTD PMID:4358912
- PPARA (peroxisome proliferator activated receptor alpha): EXP from CTD PMID:19834340
- SOD2 (superoxide dismutase 2): EXP from CTD PMID:19917352
- TEK (TEK receptor tyrosine kinase): ISO PMID:16284088

Disease: acute kidney tubular necrosis
An acute kidney failure that is characterized by necrosis of epithelial tubule cells.
Identifier: DOID:12556
Synonyms: acute renal failure with lesion of tubular necrosis; acute renal failure with tubular necrosis; acute tubular necrosis; acute tubule necrosis; ATN - acute tubular necrosis; Lower Nephron Nephroses
Parent terms: is a acute kidney failure
